Organism: Drosophila melanogaster
Source: TFLink, small- and large-scale evidence

Targets (49):
- Cyp6u1 (Cytochrome P450 6u1)
- CG3552 (uncharacterized protein)
- swa (swallow)
- POSH (Plenty of SH3s)
- CG8320 (uncharacterized protein)
- CG7806 (uncharacterized protein)
- CG43295 (uncharacterized protein)
- Lon (Lon protease)
- GlcT (Glucosylceramide synthase)
- CG30373 (uncharacterized protein)
- BcDNA.GH06717
- Lpin (Lipin)
- CG13390-RA
- CG2930 (uncharacterized protein)
- Ufsp1 (UFM1 specific peptidase 1)
- Rpn3 (Regulatory particle non-ATPase 3)
- Hsp27 (Heat shock protein 27)
- brm (brahma)
- CG2921 (uncharacterized protein)
- l(2)37Bb (lethal (2) 37Bb)
- PNPase (Polynucleotide phosphorylase)
- CG1965 (uncharacterized protein)
- sds22 (sds22)
- mRpS23 (mitochondrial ribosomal protein S23)
- GstE13 (Glutathione S transferase E13)
- Ns2 (Nucleostemin 2)
- Rme-8 (Receptor mediated endocytosis 8)
- CenG1A (Centaurin gamma 1A)
- yin (yin)
- Brf (Brf RNA polymerase III subunit)
- Arl1 (ADP ribosylation factor-like 1)
- CG13390 (uncharacterized protein)
- IntS9 (Integrator 9)
- PIG-F (Phosphatidylinositol glycan anchor biosynthesis class F)
- CG11309 (uncharacterized protein)
- CG34195 (uncharacterized protein)
- sp3 (spermathreecae)
- CG7810 (uncharacterized protein)
- CG3437 (uncharacterized protein)
- Pex11
- CG17294 (uncharacterized protein)
- Gprk2 (G protein-coupled receptor kinase 2)
- Rme-8-RA
- Rs1 (Rs1)
- CG7632 (uncharacterized protein)
- CG13018 (uncharacterized protein)
- CG1105 (uncharacterized protein)
- CG1792 (uncharacterized protein)
- CG13016 (uncharacterized protein)

Transcription factor: dsf (dissatisfaction)
